Organism: Mus musculus
Source: miEAA, GO Annotations indirect mature

microRNAs (18):
- mmu-miR-15a-5p
- mmu-miR-15b-5p
- mmu-miR-16-5p
- mmu-miR-185-5p
- mmu-miR-1907
- mmu-miR-195a-5p
- mmu-miR-200a-3p
- mmu-miR-203-5p
- mmu-miR-3059-5p
- mmu-miR-322-5p
- mmu-miR-324-3p
- mmu-miR-434-3p
- mmu-miR-497a-5p
- mmu-miR-503-5p
- mmu-miR-680
- mmu-miR-690
- mmu-miR-712-5p
- mmu-miR-9-5p

microRNA set: genitalia morphogenesis (GO:0035112)
